KRTAP12-3 (Homo sapiens): relations recorded in curated interaction databases

KRTAP12-3 interacts with ADAMTSL3 (IntAct/BioGRID) [PMID 32296183]; ADAMTSL4 (IntAct/BioGRID) [PMID 32296183]; AGXT (IntAct/BioGRID) [PMID 32296183]; ALDH3B1 (IntAct/BioGRID) [PMID 32296183]; BCL6B (IntAct/BioGRID) [PMID 32296183]; BMP7 (IntAct/BioGRID) [PMID 32296183]; C11orf87 (IntAct/BioGRID) [PMID 32296183]; C22orf39 (IntAct/BioGRID) [PMID 32296183]; CARD10 (IntAct/BioGRID) [PMID 32296183]; CATSPER1 (IntAct/BioGRID) [PMID 32296183]; CBX2 (IntAct/BioGRID) [PMID 32296183]; CELF5 (IntAct/BioGRID) [PMID 32296183]; CHIC2 (IntAct/BioGRID) [PMID 32296183]; CHRD (IntAct/BioGRID) [PMID 32296183]; CHRNG (IntAct/BioGRID) [PMID 32296183]; CNNM3 (IntAct/BioGRID) [PMID 32296183]; COL8A1 (IntAct/BioGRID) [PMID 32296183]; CRCT1 (IntAct/BioGRID) [PMID 32296183]; CREB5 (IntAct/BioGRID) [PMID 32296183]; CYSRT1 (IntAct/BioGRID) [PMID 32296183]; DALRD3 (IntAct/BioGRID) [PMID 32296183]; DHRS1 (IntAct/BioGRID) [PMID 32296183]; DHX57 (IntAct/BioGRID) [PMID 32296183]; DNAL4 (IntAct/BioGRID) [PMID 32296183]; DOCK2 (IntAct/BioGRID) [PMID 32296183].
KRTAP12-3 interacts with FASLG (IntAct/BioGRID) [PMID 32296183]; FBXW5 (IntAct/BioGRID) [PMID 32296183]; GLRX3 (IntAct/BioGRID) [PMID 32296183]; GNE (IntAct/BioGRID) [PMID 32296183]; GTF3C5 (IntAct/BioGRID) [PMID 32296183]; HOXA1 (IntAct/BioGRID) [PMID 32296183]; ITGB4 (IntAct/BioGRID) [PMID 32296183]; JOSD1 (IntAct/BioGRID) [PMID 32296183]; KPRP (IntAct/BioGRID) [PMID 32296183]; KRT20 (IntAct/BioGRID) [PMID 32296183]; KRTAP1-1 (IntAct/BioGRID) [PMID 32296183]; KRTAP10-7 (IntAct/BioGRID) [PMID 32296183]; KRTAP10-8 (IntAct/BioGRID) [PMID 32296183]; KRTAP10-9 (IntAct/BioGRID) [PMID 32296183]; KRTAP11-1 (IntAct/BioGRID) [PMID 32296183]; KRTAP12-1 (IntAct/BioGRID) [PMID 32296183]; KRTAP13-1 (BioGRID) [PMID 32296183]; KRTAP13-2 (IntAct/BioGRID) [PMID 32296183]; KRTAP13-3 (IntAct/BioGRID) [PMID 32296183]; KRTAP19-7 (IntAct/BioGRID) [PMID 32296183]; KRTAP3-3 (IntAct/BioGRID) [PMID 32296183]; KRTAP4-2 (IntAct/BioGRID) [PMID 32296183]; KRTAP4-4 (IntAct/BioGRID) [PMID 32296183]; KRTAP5-6 (IntAct/BioGRID) [PMID 32296183]; KRTAP5-9 (IntAct/BioGRID) [PMID 32296183].
KRTAP12-3 interacts with KRTAP6-1 (IntAct/BioGRID) [PMID 32296183]; KRTAP6-2 (IntAct/BioGRID) [PMID 32296183]; KRTAP9-2 (IntAct/BioGRID) [PMID 32296183]; LCE1A (IntAct/BioGRID) [PMID 32296183]; LCE1B (IntAct/BioGRID) [PMID 32296183]; LCE1C (IntAct/BioGRID) [PMID 32296183]; LCE1E (IntAct/BioGRID) [PMID 32296183]; LCE1F (IntAct/BioGRID) [PMID 32296183]; LCE2A (IntAct/BioGRID) [PMID 32296183]; LCE2B (IntAct/BioGRID) [PMID 32296183]; LCE2C (IntAct/BioGRID) [PMID 32296183]; LCE2D (IntAct/BioGRID) [PMID 32296183]; LCE3A (IntAct/BioGRID) [PMID 32296183]; LCE3C (IntAct/BioGRID) [PMID 32296183]; LCE3D (IntAct/BioGRID) [PMID 32296183]; LCE3E (IntAct/BioGRID) [PMID 32296183]; LCE4A (IntAct/BioGRID) [PMID 32296183]; LCE5A (IntAct/BioGRID) [PMID 32296183]; LIF (IntAct/BioGRID) [PMID 32296183]; LMNTD2 (IntAct/BioGRID) [PMID 32296183]; LNX1 (IntAct/BioGRID) [PMID 32296183]; LYVE1 (IntAct/BioGRID) [PMID 32296183]; MAPKBP1 (IntAct/BioGRID) [PMID 32296183]; MEOX2 (BioGRID) [PMID 32296183]; MISP (IntAct/BioGRID) [PMID 32296183].
KRTAP12-3 interacts with MOBP (IntAct/BioGRID) [PMID 32296183]; NBPF19 (BioGRID) [PMID 32296183]; NKD1 (IntAct/BioGRID) [PMID 32296183]; NMU (IntAct/BioGRID) [PMID 32296183]; NOTCH2NLA (BioGRID) [PMID 32296183]; NOTCH2NLC (IntAct) [PMID 32296183]; NPDC1 (IntAct/BioGRID) [PMID 32296183]; NR1D2 (IntAct/BioGRID) [PMID 32296183]; NR4A3 (IntAct/BioGRID) [PMID 32296183]; NUFIP2 (IntAct/BioGRID) [PMID 32296183]; OTX1 (IntAct/BioGRID) [PMID 32296183]; OXER1 (IntAct/BioGRID) [PMID 32296183]; P2RX4 (IntAct/BioGRID) [PMID 32296183]; P2RY6 (IntAct/BioGRID) [PMID 32296183]; P3H3 (IntAct/BioGRID) [PMID 32296183]; P4HB (IntAct/BioGRID) [PMID 32296183]; PDE9A (IntAct/BioGRID) [PMID 32296183]; PDGFRB (IntAct/BioGRID) [PMID 32296183]; PGAP6 (IntAct/BioGRID) [PMID 32296183]; PHLDA1 (BioGRID) [PMID 32296183]; POU4F2 (IntAct/BioGRID) [PMID 32296183]; PTGDS (IntAct/BioGRID) [PMID 32296183]; PTPMT1 (IntAct/BioGRID) [PMID 32296183]; R3HDM2 (IntAct/BioGRID) [PMID 32296183]; RSPO2 (IntAct/BioGRID) [PMID 32296183].
KRTAP12-3 interacts with SELENOM (IntAct/BioGRID) [PMID 32296183]; SHFL (IntAct/BioGRID) [PMID 32296183]; SLC13A5 (IntAct/BioGRID) [PMID 32296183]; SLC15A2 (IntAct/BioGRID) [PMID 32296183]; SLC23A1 (IntAct/BioGRID) [PMID 32296183]; SPATA3 (BioGRID) [PMID 32296183]; SPRY1 (IntAct/BioGRID) [PMID 32296183]; TCEA2 (IntAct/BioGRID) [PMID 32296183]; TCEANC (IntAct/BioGRID) [PMID 32296183]; TFAP2D (IntAct/BioGRID) [PMID 32296183]; TMIE (BioGRID) [PMID 32296183]; TNP2 (IntAct/BioGRID) [PMID 32296183]; TNS2 (IntAct/BioGRID) [PMID 32296183]; TTPA (IntAct/BioGRID) [PMID 32296183]; UTP23 (IntAct/BioGRID) [PMID 32296183]; UXT (IntAct/BioGRID) [PMID 32296183]; VASN (IntAct/BioGRID) [PMID 32296183]; VGLL3 (IntAct/BioGRID) [PMID 32296183]; VSTM4 (IntAct/BioGRID) [PMID 32296183]; WDR25 (IntAct/BioGRID) [PMID 32296183]; WNT11 (IntAct/BioGRID) [PMID 32296183]; YY1 (IntAct/BioGRID) [PMID 32296183]; ZDHHC1 (IntAct/BioGRID) [PMID 32296183]; ZNF101 (IntAct/BioGRID) [PMID 32296183]; ZNF124 (IntAct/BioGRID) [PMID 32296183].
KRTAP12-3 interacts with ZNF138 (IntAct/BioGRID) [PMID 32296183]; ZNF20 (IntAct/BioGRID) [PMID 32296183]; ZNF408 (IntAct/BioGRID) [PMID 32296183]; ZNF417 (IntAct/BioGRID) [PMID 32296183]; ZNF439 (IntAct/BioGRID) [PMID 32296183]; ZNF440 (IntAct/BioGRID) [PMID 32296183]; ZNF467 (IntAct/BioGRID) [PMID 32296183]; ZNF490 (IntAct/BioGRID) [PMID 32296183]; ZNF491 (IntAct/BioGRID) [PMID 32296183]; ZNF497 (IntAct/BioGRID) [PMID 32296183]; ZNF578 (IntAct/BioGRID) [PMID 32296183]; ZNF587 (IntAct/BioGRID) [PMID 32296183]; ZNF648 (IntAct/BioGRID) [PMID 32296183]; ZNF696 (IntAct/BioGRID) [PMID 32296183]; ZNF80 (IntAct/BioGRID) [PMID 32296183]; ZNF835 (IntAct/BioGRID) [PMID 32296183]; ZNF837 (IntAct/BioGRID) [PMID 32296183]; ZSCAN21 (IntAct/BioGRID) [PMID 32296183].